# Triangular head shape

Organism: Homo sapiens
Source: Enrichr library DisGeNET
Set type: genes associated with a disease
Resource: https://www.disgenet.org

Genes (19):
- ACTB (actin beta)
- ACTG1 (actin gamma 1)
- ASXL1 (ASXL transcriptional regulator 1)
- C2CD3 (C2 domain containing 3 centriole elongation regulator)
- CD96 (CD96 molecule)
- CHD4 (chromodomain helicase DNA binding protein 4)
- DPH1 (diphthamide biosynthesis 1)
- EFTUD2 (elongation factor Tu GTP binding domain containing 2)
- FGFR1 (fibroblast growth factor receptor 1)
- FLCN (folliculin)
- FREM1 (FRAS1 related extracellular matrix 1)
- GLI3 (GLI family zinc finger 3)
- KLHL7 (kelch like family member 7)
- MSX2 (msh homeobox 2)
- PDHX (pyruvate dehydrogenase complex component X)
- PTCH1 (patched 1)
- RB1 (RB transcriptional corepressor 1)
- SLC6A9 (solute carrier family 6 member 9)
- ZIC2 (Zic family zinc finger 2)
